# striatal degeneration 2

Organism: Rattus norvegicus
Source: Alliance of Genome Resources disease annotations
Evidence codes: IEA electronic annotation

A multiple system atrophy characterized by hyperkinetic movements, mainly chorea, resulting from dysfunction of the basal ganglia that has material basis in heterozygous mutation in the PDE10A gene on chromosome 6q27.

Associated genes (1):
- Pde10a (phosphodiesterase 10A): implicated via orthology, IEA based on PDE10A (Hsa)

Identifier: DOID:0060998
Synonyms: ADSD2; striatal degeneration, autosomal dominant 2
Parent terms: is a multiple system atrophy; is a Striatal Degeneration, Autosomal Dominant
